# astemizole

Organism: Homo sapiens
Source: DSigDB
Evidence: text mining of abstracts

Genes named with it (4):
- CYP2C8 (cytochrome P450 family 2 subfamily C member 8): PMID 24788058, 22328583, 22328583, 22328583, 22328583, 22328583
- KCNH1 (potassium voltage-gated channel subfamily H member 1): PMID 21443504, 21508374, 22495877, 19932096, 24819656, 22930803
- LYZ (lysozyme): PMID 21807463, 21130885, 21782952, 22580022, 21752343, 20816809
- MPO (myeloperoxidase): PMID 21782952, 20816809, 21824474, 22626564, 22155010, 22475776
